# Hepatitis C virus genotype 4 NS2 protein

Organism: Homo sapiens
Source: Enrichr library Virus-Host PPI P-HIPSTer 2020
Set type: human proteins that interact, or are predicted to interact, with a virus or viral protein
Resource: http://phipster.org/

Genes (15):
- GRB2 (growth factor receptor bound protein 2)
- SRC (SRC proto-oncogene, non-receptor tyrosine kinase)
- EP300 (EP300 lysine acetyltransferase)
- RBL2 (RB transcriptional corepressor like 2)
- FN1 (fibronectin 1)
- RBL1 (RB transcriptional corepressor like 1)
- ARHGEF4 (Rho guanine nucleotide exchange factor 4)
- APP (amyloid beta precursor protein)
- STAT1 (signal transducer and activator of transcription 1)
- RB1 (RB transcriptional corepressor 1)
- BAG3 (BAG cochaperone 3)
- STAT3 (signal transducer and activator of transcription 3)
- ELAVL1 (ELAV like RNA binding protein 1)
- HSPA4 (heat shock protein family A (Hsp70) member 4)
- VCAM1 (vascular cell adhesion molecule 1)
